Gene set: Amnesia
Species: Homo sapiens
Database: Harmonizome dataset CTD Gene-Disease Associations
Description: A cognitive disorder where the memory is disturbed or lost and involves the loss of memories previously established, loss of the ability to create new memories, or loss of the ability to learn new information. (Human Disease Ontology, DOID_10914)
Link: http://ctdbase.org/detail.go?type=disease&acc=MESH:D000647
Set type: disease
Association: gene-disease associations by manual literature curation
Measurement: association by literature curation

Genes (322):
APP, CSF2, PDYN, IL6, TRH, SIGMAR1, NGF, IL1A, GNAI3, GNAI1, TAC1, AVP, PREP, GRP, POMC, IL2, HRH3, FOS, CASP3, ACHE, MAPK1, TNF, MAPK3, IL1B, BCL2,
CAT, CREB1, NOS2, CYP3A4, RELA, SLC22A2, JUN, BDNF, NFKBIA, TH, MAPK8, BAX, GABRA1, DRD2, EGR1, CRH, TP53, PRL, PTGS2, NPY, AKT1, NFKB1, HMOX1, CYP1A2, PENK,
CCL2, DRD1, MMP2, GFAP, ABCB1, GABRG2, BCL2L1, CCND1, GSK3B, CASP9, JUNB, TGFB1, SOD1, REN, ICAM1, ELK1, LHB, IFNG, ARC, DRD3, AGT, CXCL8, NR1I2, CASP8, HSPA5,
CYP2E1, CALCA, VEGFA, SRC, GABRA4, SOD2, CYP1A1, PRKCD, GABRB1, ACTA2, NR3C1, CDKN1A, NPPA, CYP2D6, KCNH2, GABRB3, SLC22A1, MYC, MAPK14, IGF1, OXT, CASP7, SLC6A3, MAPK9, EDN1,
GAD1, CDK2, PARP1, HOMER1, PCNA, CYP2C9, INS, FAS, NOS3, CYP3A5, OPRM1, FGF2, NOS1, CXCL1, SREBF1, TIMP1, CYP1B1, PRKCB, HMGCS1, SERPINE1, EGFR, ABCC1, SLC22A4, GRIN2B, CYP2C19,
FOSB, TLR4, MMP9, MPO, SLC22A3, MAOA, S100A9, DDIT3, CNR1, ODC1, DUSP1, PRKCA, NFE2L2, GRIN1, FASN, HTR1A, CCL5, TIMP2, CFTR, IL10, ALB, STAT1, VIM, CYCS, BCHE,
SLC2A4, CEBPB, CYP2B6, PPARGC1A, STAR, STAT3, CD40, AHR, NTRK2, COL1A1, EPO, CHAT, VCAM1, ABCC2, PPARG, DUSP6, GAL, CXCL2, GRIN2A, TYR, MCL1, FN1, NR4A1, ADCY5, SOCS3,
ADORA1, COMT, CAMK2A, GPX1, HSPB1, SLC22A5, HTR2A, CYP2C8, PLAT, CKB, CTSD, CREM, PER1, ADRB1, RAC1, SCD, GJA1, COL1A2, PVALB, UGT1A8, HIF1A, IL12B, GABRB2, NTS, INSR,
UGT1A9, CDKN1B, UGT1A1, CEBPA, GSR, ADRB2, CCK, ME1, SLC18A2, ADRA2A, SLC22A6, CHRNB2, LPL, CRYAB, TNFRSF1A, MMP13, GRIN2C, NPPC, IL12A, ERN1, HTR2C, FSHB, CES2, MAP2K1, SLC2A1,
CTNNB1, PNPLA2, MMP1, EGF, UGT1A6, MYH7, CCNA2, UGT1A7, CD14, TNFAIP3, SULT1A1, CHRNA4, PRKCE, S100A8, HMGCR, SOX11, OPRK1, CLU, UGT2B15, UGT1A10, HNF4A, ACACA, NQO1, ATF2, CDC6,
XIAP, HRH1, IRS1, RGS4, CCND3, GABRA2, SDC4, KDR, CAMK4, CHEK2, CDK4, HSPA1A, MAP2, CASP4, RB1, EIF4EBP1, PPARA, NTF3, ADRB3, SGK1, CCKBR, PLCG1, ADRA1A, F3, CES1,
EGR2, MKI67, NR0B2, TRIB3, CALB1, IL4, CCL3, GATA3, CTSB, MAPT, S100B, BAD, G6PD, ABCC3, TGFBR2, HSPA4, IGF1R, BNIP3, ACE, VIP, RGS2, MMP3, GADD45A, CASP6, ABCB11,
MAOB, PKM, FOSL1, FASLG, GPX2, NTNG1, RHOA, RARA, UGT1A3, TGFB3, CYBB, ALDH1A1, NEFH, ABCC4, ADORA2A, PLCD4, ESR1, GH1, FOXO1, SULT1A3, PRKCG, CCN1
